GO term: phosphatidylinositol 3-kinase binding
Species: Saccharomyces cerevisiae S288C
Database: Gene Ontology annotations
Description: Binding to a phosphatidylinositol 3-kinase, any enzyme that catalyzes the addition of a phosphate group to an inositol lipid at the 3' position of the inositol ring.
Identifier: GO:0043548
Synonyms: phosphoinositide 3-kinase binding; PI3K binding
Parent terms: is a protein binding
Aspect: molecular function
Evidence codes: IBA biological aspect of ancestor

Genes annotated directly (1):
- VPS30 (beclin 1): enables, IBA
